Organism: Gallus gallus
Source: Gene Ontology annotations
Aspect: cellular component
Evidence codes: IEA electronic annotation

Genes annotated directly (2):
- F7 (coagulation factor VII): part of, IEA
- F3 (coagulation factor III, tissue factor): part of, IEA

Further genes annotated to more specific terms (7):
A0A8V0XF68, A0A8V1A741, HTRA2, IMMP2L, SEC11A, SEC11C, SPCS3

GO term: serine-type peptidase complex
A protein complex which is capable of serine-type peptidase activity.
Identifier: GO:1905286
Parent terms: is a peptidase complex
Child terms with annotated genes: serine-type endopeptidase complex (7)
